GLB1
Homo sapiens, miEAA, miRTarBase mature

microRNAs (2):
hsa-let-7b-5p, hsa-miR-155-5p
